microRNA set: signal sequence binding
Species: Homo sapiens
Database: miEAA, miRPathDB GO Molecular function mature

microRNAs (1):
hsa-miR-139-5p
